# BI00036838

Organism: Homo sapiens
Source: Probes & Drugs

Targets (20):
- NQO2 (N-ribosyldihydronicotinamide:quinone dehydrogenase 2): inhibitor; biochemical pActivity 6.03
- CDK17 (cyclin dependent kinase 17): inhibitor; biochemical pActivity 5.92
- DYRK2 (dual specificity tyrosine phosphorylation regulated kinase 2): inhibitor
- MAPK7 (mitogen-activated protein kinase 7): inhibitor; biochemical pActivity 5.69
- MAPK14 (mitogen-activated protein kinase 14): inhibitor; biochemical pActivity 6.0
- CDK2 (cyclin dependent kinase 2): inhibitor; biochemical pActivity 5.78
- TP53RK (TP53 regulating kinase): inhibitor; biochemical pActivity 5.84
- GSK3A (glycogen synthase kinase 3 alpha): inhibitor; biochemical pActivity 7.56
- GSK3B (glycogen synthase kinase 3 beta): inhibitor; biochemical pActivity 7.82
- CAMK1G (calcium/calmodulin dependent protein kinase IG): inhibitor
- MAPK9 (mitogen-activated protein kinase 9): inhibitor; biochemical pActivity 5.76
- CDK9 (cyclin dependent kinase 9): inhibitor; biochemical pActivity 6.23
- CDK7 (cyclin dependent kinase 7): inhibitor
- DYRK1B (dual specificity tyrosine phosphorylation regulated kinase 1B): inhibitor
- MELK (maternal embryonic leucine zipper kinase): inhibitor; biochemical pActivity 5.71
- CDK16 (cyclin dependent kinase 16): inhibitor; biochemical pActivity 6.12
- DYRK1A (dual specificity tyrosine phosphorylation regulated kinase 1A): inhibitor; biochemical pActivity 6.24
- CDKL5 (cyclin dependent kinase like 5): inhibitor; biochemical pActivity 6.63
- PRKD2 (protein kinase D2): inhibitor; biochemical pActivity 5.86
- CDK6 (cyclin dependent kinase 6): inhibitor; biochemical pActivity 6.05
